Set: Mianserin
Species: Homo sapiens
Database: Harmonizome dataset HMDB Metabolites of Enzymes
Link: http://www.hmdb.ca/metabolites/HMDB15620
Set type: metabolite
Association: protein-metabolite associations by manual literature curation
Measurement: association by literature curation

Genes (10):
- CYP2B6 (cytochrome P450 family 2 subfamily B member 6)
- HTR2C (5-hydroxytryptamine receptor 2C)
- HTR2A (5-hydroxytryptamine receptor 2A)
- ADRA2A (adrenoceptor alpha 2A)
- CYP2D6 (cytochrome P450 family 2 subfamily D member 6 (gene/pseudogene))
- CYP3A4 (cytochrome P450 family 3 subfamily A member 4)
- SLC6A2 (solute carrier family 6 member 2)
- SLC6A4 (solute carrier family 6 member 4)
- CYP1A2 (cytochrome P450 family 1 subfamily A member 2)
- HRH1 (histamine receptor H1)
